# ZNF669

Organism: Homo sapiens
Source: Enrichr library BioPlex 2017
Set type: proteins that physically interact with the named protein or belong to its complex
Resource: http://bioplex.hms.harvard.edu/

Genes (25):
- ANKRD27 (ankyrin repeat domain 27)
- ANKRD52 (ankyrin repeat domain 52)
- ANKS3 (ankyrin repeat and sterile alpha motif domain containing 3)
- CENPB (centromere protein B)
- CUL7 (cullin 7)
- EFEMP1 (EGF-like fibulin extracellular matrix protein 1)
- FBXW8 (F-box and WD repeat domain containing 8)
- GGPS1 (geranylgeranyl diphosphate synthase 1)
- KBTBD7 (kelch repeat and BTB domain containing 7)
- LRP4 (LDL receptor related protein 4)
- LTBP4 (latent transforming growth factor beta binding protein 4)
- MTMR4 (myotubularin related protein 4)
- NEK7 (NIMA related kinase 7)
- NEURL4 (neuralized E3 ubiquitin protein ligase 4)
- RNF187 (ring finger protein 187)
- SESTD1 (SEC14 and spectrin domain containing 1)
- SIRT1 (sirtuin 1)
- SMARCAD1 (SNF2 related chromatin remodeling ATPase with DExD box 1)
- TARBP2 (TARBP2 subunit of RISC loading complex)
- TRIM28 (tripartite motif containing 28)
- TRIM39 (tripartite motif containing 39)
- TRIM41 (tripartite motif containing 41)
- UBE2O (ubiquitin conjugating enzyme E2 O)
- USP34 (ubiquitin specific peptidase 34)
- VWCE (von Willebrand factor C and EGF domains)
